mitochondrial inner membrane fusion
Homo sapiens, Gene Ontology annotations

The membrane organization process that joins two mitochondrial inner membranes to form a single membrane.

Identifier: GO:1990627
Synonyms: mitochondrion inner membrane fusion
Parent terms: is a inner mitochondrial membrane organization; part of mitochondrial fusion
Aspect: biological process
Evidence codes: IDA direct assay; IEA electronic annotation; ISS sequence or structural similarity

Genes annotated directly (4):
- OPA1 (OPA1 mitochondrial dynamin like GTPase): involved in, IDA PMID:28628083; IDA PMID:31922487; IDA PMID:32228866; IDA PMID:37612504; 2 more
- YME1L1 (YME1 like 1 ATPase): involved in, ISS
- MIMS1 (mitochondrial inner membrane structural 1): involved in, ISS (part of adaptive thermogenesis); IEA
- OMA1 (OMA1 zinc metallopeptidase): involved in, ISS; IEA
